GO term: nucleolus
Species: Gallus gallus
Database: Gene Ontology annotations
Description: A small, dense body one or more of which are present in the nucleus of eukaryotic cells. It is rich in RNA and protein, is not bounded by a limiting membrane, and is not seen during mitosis. Its prime function is the transcription of the nucleolar DNA into 45S ribosomal-precursor RNA, the processing of this RNA into 5.8S, 18S, and 28S components of ribosomal RNA, and the association of these components with 5S RNA and proteins synthesized outside the nucleolus. This association results in the formation of ribonucleoprotein precursors; these pass into the cytoplasm and mature into the 40S and 60S subunits of the ribosome.
Identifier: GO:0005730
Parent terms: is a intracellular membraneless organelle; part of nuclear lumen
Child terms with annotated genes: RNA polymerase I transcription regulator complex (5); fibrillar center (84); granular component (3); nucleolar ribonuclease P complex (4); RNA polymerase I complex (9); box H/ACA snoRNP complex (3); small-subunit processome (58); Pwp2p-containing subcomplex of 90S preribosome (3); t-UTP complex (2); UTP-C complex (2); Mpp10 complex (3); eNoSc complex (1); PeBoW complex (3); B-WICH complex (5)
Aspect: cellular component
Evidence codes: IBA biological aspect of ancestor; IDA direct assay; IEA electronic annotation; ISS sequence or structural similarity

Genes annotated directly (11):
- NOL11 (nucleolar protein 11): is active in, IBA | located in, IEA; ISS
- SPIN1L (spindlin 1 like): located in, IDA PMID:11419793
- LLPH (LLP homolog, long-term synaptic facilitation factor): is active in, IBA | located in, ISS; IEA
- TRMT1L (tRNA methyltransferase 1 like): is active in, IEA | located in, IEA
- MYG1 (MYG1 exonuclease): is active in, IEA
- RPS19BP1 (ribosomal protein S19 binding protein 1): is active in, IBA | located in, IEA; ISS
- C1D (C1D nuclear receptor corepressor): located in, IEA | is active in, IBA
- SPTY2D1 (SPT2 chromatin protein domain containing 1): is active in, IBA | located in, IDA PMID:23378026; IEA
- ADAR (adenosine deaminase, RNA specific): is active in, IBA; IEA | located in, IEA
- FGF2 (fibroblast growth factor 2): located in, IDA (part of basilar papilla) PMID:8789806
- DDB1 (damage specific DNA binding protein 1): is active in, IEA

Genes annotated directly: located in, IEA (356):
PHLDA1 RPL10A DGKQ A0A8V1ALD4 NRIP1 FANCD2 PDCD11 XPO6 REXO4 NUB1 NAA50 WDR18 SFR1 LRP1 OARD1 DDX11 CTCF MYC FMN2 ESF1 ITPR3 HMGB2 NTRK3 ZNF800 RPS12
WDR12 NOP58 NCAPD2 NRG2 TCIM RPL23 ALKBH2 PLSCR1 ZMYND8 TRMT10A TEX10 UBLCP1 PHF2 MCM10 HEATR1 HSPA9 CIAPIN1 INTS4 UTP20 LOC112530089 AATF RCL1 EXOSC8 MIR6516 RAN
SNRNP35 EXOSC1 RPS17 RPL5 BOP1 LAS1L SRPK2 SAPCD2 RPS7 EXOSC2 SPTBN1 LOC107051197 RPP38 GAR1 VHL PHF6 A0A8V0Y8W1 SBDS PIM1 WRN SKP2 REXO5 CMAS A0A8V0YVC0 A0A8V0Y8C6
FEN1 SNORD20 PPP1CA SETD7 CDCA7L C12orf43 HSPA8 MED27 A0A8V0XD43 KAT6A WDR3 MTUS1 POP5 RPL13 CAPG LRWD1 ZNF346 NBN CBFA2T3 ZEB1 RPS26 NCL LOC121107750 STAG2 DNTTIP1
LOC100859276 FCF1 LOC121107542 PES1 RNF20 PPIL1 CHD7 TAF1C SLX9 MIR3528 ILF2 STK35 SSRP1 BRF2 EEF1A1 UTP18 SCAF11 EXOSC3 RTF1 CDK8 DNAJC21 UTP14A EXOSC7 PPM1D C1QBP
MAP1S NOP14 RPL9 CCNO MIF4GD PARN SMC2 BATF3 RPL3 PA2G4 MPHOSPH10 MDM2 RPS27A SIRT1 MRM2 SF3B3 TERT PLCZ1 MDN1 ZNF106 HOXD9 CAMKMT NSUN2 KIF18B NFX1
LOC419074 SNORD37 LOC100857859 LOC107052552 AXIN1 CBX5 MCRS1 BRWD1 ARL6IP4 LIN28B ZBTB11 NEK2 UTP6 ATXN1L TANK G2E3 CEP85 ATF6B DROSHA RNF169 RPS10 TFIP11 GLE1 PUS1 PRDM5
HAND1 ZFP91 DFFB TXK ARFGEF1 SDCBP2 MBIP NRDE2 LDB2 MYSM1 EN2 TERF1 RCC2 NUFIP1 FBXO11 ZPR1 LOC107052340 ZNF622 ZMAT3 UTP23 RBL2 ISG20L2 LIN28A WEE1 UTP11
LOC112530097 TAF1B SNORD83A POP4 NONO A0A8V0XAB0 XPO1 POP1 WDR62 NOL6 KRR1 SIRT2 FGF12 PIN4 ZNF593 POLR1A RAB33A METTL18 DDX31 RRP9 FMR1 NOC4L RARA RPP30 RPAP2
NF2 HUS1 YAP1 RGCC SMG7 TOE1 KIF20B SUZ12 POLR1B STAU2 SIN3A RBPJ SNAPC1 NOL9 IPPK SMARCB1 DDX49 UBE2I SPG11 RAD51 EIF6 NF1 RPS13 SRP19 DDX5
TWISTNB POLR1E RPS3A RPS6KA3 DDX47 RBBP6 BLM NHP2 RPL8 APTX THUMPD3 REV3L ITPR1 PLK4 NOP56 COIL MAD2L1BP NIP7 ARL4A AEN RAC1 ORC4 SMG6 NMD3 FAM193B
FIRRM METTL22 DKC1 FGF22 SMUG1 LOC417551 PDCD2 RAD17 ZCCHC7 NEPRO ZNF330 UTP4 KDM2B DOLK PWP2 FOXI1 KLHL7 WHSC1 TGS1 IMP3 PTPN6 RRP7A RPS27L TLK2 PLK3
ARID5A C23H1ORF109 E2F8 KDM5A PTBP1 RASL11A ETV4 UTP3 DGCR8 SKIV2L2 ERCC6 RTFDC1 LOC121108097 STK24 NVL NOL10 RNASE6 ZZZ3 OLA1 ZEB2 ATXN1 SMARCA4 PWP1 A0A8V0Y1R2 EMG1
PDCD2L FOXM1 ERGIC2 BIRC8 NUCKS1 SRBD1 GPER1 HECTD1 ATM L3MBTL3 UBTF TRA2A RPS3 ABL1 WDR55 GTPBP4 RPL29 PPID PPP1CC XRCC5 RPS6 RPL19 TMA16 ZBTB14 NAT10
MIDN DDX28 PRDM1 PRKDC MOB2 NEK11

Genes annotated directly: part of, IEA (4):
AKAP8, CASK, RRN3, TRAIP

Genes annotated directly: is active in, IBA | located in, IEA (84):
IMP4, RBM19, DHX37, TOP1, C8orf59, NKRF, MRTO4, FAM32A, WBSCR22, GNL3, TBL3, RPF1, DIMT1, NSA2, PRKRIP1, WDR43, ERI1, PINX1, UPF3B, NOL12, WDR75, PAK1IP1, NOP2, SURF6, DHX33,
RSL1D1, BYSL, PAPD5, RDM1, GNL2, ZCCHC9, UTP15, DDX55, EXOSC6, GN3L, FTSJ3, RRP12, NOLC1, FRG1BP, MAK16, DDX21, BMS1, NSUN5, EXOSC10, GLTSCR2, NOL8, DDX18, TTF1, NOC2L, DDX54,
PUM3, MYBBP1A, LOC423693, ADARB1, DDX27, NOM1, URB2, MINA, ZCCHC4, SDAD1, NOC3L, MDFIC, NOP16, NPM1, RBM34, RRS1, EXOSC5, GEMIN4, ENDOV, BRIX1, RIOX1, LYAR, NOL7, RSL24D1, NLE1,
NUSAP1, CDKN2AIP, DNTTIP2, PARP1, EBNA1BP2, DDX24, RPF2, NIFK, URB1

Genes annotated directly: located in, IEA; ISS (9):
- ACTR6 (ARP6 actin-related protein 6 homolog)
- CAPN3 (calpain 3)
- DCAF13 (DDB1 and CUL4 associated factor 13)
- DIEXF (digestive organ expansion factor homolog (zebrafish))
- HABP4 (hyaluronan binding protein 4)
- JMJD6 (arginine demethylase and lysine hydroxylase)
- N4BP1 (NEDD4 binding protein 1)
- TOP2A (topoisomerase (DNA) II alpha)
- TOP2B (topoisomerase (DNA) II beta)

Genes annotated directly: is active in, IBA (15):
- ADARB2 (adenosine deaminase, RNA specific B2 (inactive))
- CDC14A (cell division cycle 14A)
- CDC14B (cell division cycle 14B)
- DDX1 (DEAD-box helicase 1)
- EIF4A3 (eukaryotic translation initiation factor 4A3)
- GPATCH4 (G-patch domain containing 4)
- LOC107051715 (uncharacterized LOC107051715)
- LOC117654556 (nucleoplasmin-like)
- LSM6 (LSM6 homolog, U6 small nuclear RNA and mRNA degradation associated)
- NPM2 (nucleophosmin/nucleoplasmin 2)
- NPM3 (nucleophosmin/nucleoplasmin 3)
- PAPD7 (poly(A) RNA polymerase D7, non-canonical)
- PARP3 (poly(ADP-ribose) polymerase family member 3)
- TCOF1 (treacle ribosome biogenesis factor 1)
- UPF3A (UPF3A regulator of nonsense mediated mRNA decay)

Genes annotated directly: located in, ISS; IEA (4):
- MEAF6 (MYST/Esa1-associated factor 6)
- MED1 (mediator complex subunit 1)
- PNO1 (partner of NOB1 homolog)
- XRN2 (5'-3' exoribonuclease 2)

Complexes and other annotated entities (30):
- GGN10 snoRNA: located in, IEA
- GGN100 snoRNA: located in, IEA
- GGN112 snoRNA: located in, IEA
- GGN120 snoRNA: located in, IEA
- GGN140 snoRNA: located in, IEA
- GGN148 snoRNA: located in, IEA
- GGN29 snoRNA: located in, IEA
- GGN3 snoRNA: located in, IEA
- GGN44 snoRNA: located in, IEA
- GGN54 snoRNA: located in, IEA
- GGN71 snoRNA: located in, IEA
- GGN86 snoRNA: located in, IEA
- GGoACA4 small nucleolar RNA: located in, IEA
- GGoACA5 small nucleolar RNA: located in, IEA
- GGoCD10 small nucleolar RNA: located in, IEA
- GGoCD2 small nucleolar RNA: located in, IEA
- GGoCD8b small nucleolar RNA: located in, IEA
- lncRNA (ENSGALG00010000971.1): located in, IEA
- lncRNA (ENSGALG00010002795.1): located in, IEA
- lncRNA (ENSGALG00010004262.1): located in, IEA
- lncRNA (ENSGALG00010009364.1): located in, IEA
- lncRNA (ENSGALG00010016048.1): located in, IEA
- lncRNA (ENSGALG00010017229.1): located in, IEA
- lncRNA (ENSGALG00010026946.1): located in, IEA
- lncRNA (ENSGALG00010030066.1): located in, IEA
- long non-coding RNA NONGGAT003534.2: located in, IEA
- long non-coding RNA NONGGAT009408.2: located in, IEA
- long non-coding RNA NONGGAT011899.2: located in, IEA
- non-coding RNA: located in, IEA
- U24 SnoRNA: located in, IEA

Further genes annotated to more specific terms (71):
AFF4, AKNA, BAZ1B, BCL9L, BNC2, BTBD10, CAMK4, CASP6, CDK7, CEMIP, CHCHD1, CLEC3B, CNTNAP5, DCAF1, DEAF1, DEPDC1, EEF1D, FKBP6, FOXA1, FOXJ2, FSAF1, GTF3C3, INO80C, IP6K1, IP6K2,
KDM4A, KMT5B, LEO1, NFIB, NFKBIE, NHEJ1, NR4A1, NUAK1, ORC6, PAF1, PAK6, PLRG1, POLR1C, POLR1D, POLR2E, POLR2F, POLR2L, PPARA, PSPC1, RAE1, RGS22, RNMT, RPL21, RPP25, RPS11,
RPS15A, RPS16, RPS24, RPS28, SESN1, SF3B1, SMARCA5, STOX1, TAF1A, TAF1D, TAF4B, TAX1BP3, TBP, THYN1, TIAM2, TRAF4, USP44, WDR33, WDR36, YY2, ZNF385B
